GO term: symbiont-mediated suppression of host apoptosis
Species: Mus musculus
Database: Gene Ontology annotations
Description: A process in which a symbiont inhibits or disrupts the normal execution of host apoptosis, leading to a decrease in the frequency, rate or extent of apoptosis in the host cell. The host is defined as the larger of the organisms involved in a symbiotic interaction.
Identifier: GO:0033668
Synonyms: down regulation by organism of host apoptotic programmed cell death; down-regulation by organism of host apoptotic programmed cell death; downregulation by organism of host apoptotic programmed cell death; inhibition by organism of host apoptotic programmed cell death; negative regulation by symbiont of host apoptosis; negative regulation by symbiont of host apoptotic process
Parent terms: is a symbiont-mediated suppression of host programmed cell death; is a symbiont-mediated perturbation of host apoptosis
Aspect: biological process
Evidence codes: IDA direct assay; IMP mutant phenotype

Genes annotated directly (1):
- Bad (BCL2-associated agonist of cell death): acts upstream of or within, IDA (occurs in neuron) PMID:15231831; IMP (occurs in neuron) PMID:15231831
